# negative regulation of Wnt signaling pathway involved in heart development

Organism: Canis lupus familiaris
Source: Gene Ontology annotations
Aspect: biological process
Evidence codes: IEA electronic annotation

Any process that decreases the rate, frequency, or extent of the series of molecular signals initiated by binding of Wnt protein to a frizzled family receptor on the surface of the target cell, resulting a change in cell state that contributes to the progression of the heart over time.

Genes annotated directly (1):
- ALPK2 (alpha kinase 2): involved in, IEA

Identifier: GO:0003308
Synonyms: negative regulation of Wnt receptor signaling pathway involved in heart development; negative regulation of Wnt receptor signalling pathway involved in heart development; negative regulation of Wnt-activated signaling pathway involved in heart development
Parent terms: is a negative regulation of Wnt signaling pathway; is a negative regulation of developmental process; is a negative regulation of multicellular organismal process
Regulates: negatively regulates Wnt signaling pathway involved in heart development
